Organism: Danio rerio
Source: Gene Ontology annotations
Aspect: biological process
Evidence codes: IBA biological aspect of ancestor; ISS sequence or structural similarity

Genes annotated directly (1):
- dscc1: involved in, ISS; IBA

GO term: maintenance of mitotic sister chromatid cohesion
The process in which the association between sister chromatids of a replicated chromosome is maintained as chromosomes condense, attach to the spindle in a bipolar orientation, and congress to the metaphase plate during a mitotic cell cycle.
Identifier: GO:0034088
Parent terms: is a maintenance of sister chromatid cohesion; part of mitotic sister chromatid cohesion
